Organism: Drosophila melanogaster
Source: Gene Ontology annotations
Aspect: biological process
Evidence codes: IMP mutant phenotype

Genes annotated directly (1):
- Trm7-34 (tRNA methyltransferase 7-34): involved in, IMP PMID:31943105

GO term: wobble position cytosine ribose methylation
The process in which the ribose of cytidine at position 34 in the anticodon of a tRNA is post-transcriptionally methylated at the 2'-O position.
Identifier: GO:0002131
Parent terms: is a wobble position ribose methylation
